cellular response to granulocyte macrophage colony-stimulating factor stimulus
Rattus norvegicus, Gene Ontology annotations

Any process that results in a change in state or activity of a cell (in terms of movement, secretion, enzyme production, gene expression, etc.) as a result of a granulocyte macrophage colony-stimulating factor stimulus.

Identifier: GO:0097011
Synonyms: cellular response to GM-CSF stimulus
Parent terms: is a cellular response to cytokine stimulus; is a response to granulocyte macrophage colony-stimulating factor
Aspect: biological process
Evidence codes: IEA electronic annotation; IMP mutant phenotype; ISO sequence orthology; ISS sequence or structural similarity

Genes annotated directly (5):
- Pde2a (phosphodiesterase 2A): involved in, ISS; ISO
- Fcar (Fc alpha receptor): involved in, ISO
- Npr2 (natriuretic peptide receptor 2): involved in, ISO
- Zfp36 (zinc finger protein 36): involved in, ISS; ISO
- Prlr (prolactin receptor): involved in, IMP PMID:8650199; IMP PMID:9447986

Genes annotated directly: involved in, IEA; ISO (5):
- Cd4 (Cd4 molecule)
- Csf2 (colony stimulating factor 2)
- Etv3 (ETS variant transcription factor 3)
- Pde1b (phosphodiesterase 1B)
- Zfp36l2 (zinc finger protein 36, C3H type-like 2)

Genes annotated directly: acts upstream of or within, ISO (5):
Akt1, Csf2ra, Mir155, Mir21, Stat5a
